raloxifene
Homo sapiens, DSigDB

Evidence: ChEMBL activity

Targets (14):
- ALDH1A1 (aldehyde dehydrogenase 1 family member A1): Potency 2511.9 nM; Potency 1122.0 nM; Potency 501.2 nM
- CBX1 (chromobox 1): Potency 31622.8 nM
- CYP1A2 (cytochrome P450 family 1 subfamily A member 2)
- CYP2C19 (cytochrome P450 family 2 subfamily C member 19): Potency 10000.0 nM; AC50 10000.0 nM
- CYP2D6 (cytochrome P450 family 2 subfamily D member 6 (gene/pseudogene)): AC50 25118.9 nM; Potency 7943.3 nM; Potency 25118.9 nM; AC50 7943.28 nM
- CYP3A4 (cytochrome P450 family 3 subfamily A member 4): AC50 1258.93 nM; AC50 2511.89 nM; Potency 1258.9 nM; Potency 2511.9 nM
- ESR1 (estrogen receptor 1)
- ESR2 (estrogen receptor 2)
- HSD17B10 (hydroxysteroid 17-beta dehydrogenase 10): Potency 7943.3 nM
- IL6R (interleukin 6 receptor)
- IL6ST (interleukin 6 cytokine family signal transducer)
- MAPT (microtubule associated protein tau): Potency 14125.4 nM
- THPO (thrombopoietin): Potency 15848.9 nM
- TP53 (tumor protein p53): Potency 19952.6 nM; Potency 25118.9 nM
